GO term: 3'-phospho-5'-adenylyl sulfate transmembrane transport
Species: Dictyostelium discoideum
Database: Gene Ontology annotations
Description: The process in which 3'-phospho-5'-adenylyl sulfate is transported across a membrane.
Identifier: GO:1902559
Synonyms: 3'-phosphoadenosine 5'-phosphosulfate transmembrane transport
Parent terms: is a 3'-phosphoadenosine 5'-phosphosulfate transport; is a purine-containing compound transmembrane transport; is a nucleotide transmembrane transport
Aspect: biological process
Evidence codes: IEA electronic annotation

Genes annotated directly (1):
- DDB_G0269602 (hypothetical protein): involved in, IEA
